Organism: Sus scrofa
Source: Gene Ontology annotations
Aspect: molecular function
Evidence codes: EXP inferred from experiment; IBA biological aspect of ancestor; IDA direct assay; IEA electronic annotation

Genes annotated directly (3):
- AGK (acylglycerol kinase): enables, IEA
- DGKA: enables, IDA PMID:23949095; EXP PMID:8034597; EXP PMID:8809050; IEA; 1 more
- DGKE: enables, IEA

Genes annotated directly: enables, IEA; IBA (8):
DGKB, DGKD, DGKG, DGKH, DGKI, DGKK, DGKQ, DGKZ

GO term: ATP-dependent diacylglycerol kinase activity
Catalysis of the reaction: a 1,2-diacyl-sn-glycerol + ATP = a 1,2-diacyl-sn-glycero-3-phosphate + ADP + H+.
Identifier: GO:0004143
Synonyms: diacylglycerol kinase activity (ATP)
Parent terms: is a lipid kinase activity; is a phosphotransferase activity, alcohol group as acceptor
